Pain (part 1 of 2)
Homo sapiens, Harmonizome dataset CTD Gene-Disease Associations

An unpleasant sensation induced by noxious stimuli which are detected by NERVE ENDINGS of NOCICEPTIVE NEURONS. (Experimental Factor Ontology, EFO_0003843)

Link: http://ctdbase.org/detail.go?type=disease&acc=MESH:D010146
Set type: disease
Association: gene-disease associations by manual literature curation
Measurement: association by literature curation

Genes (3759):
CNR1, PENK, COMT, DRD2, HTR1A, HOXD1, TAC1, GCH1, CACNA2D1, TNF, HCRT, OPRK1, EDN1, GRIN1, NPPA, NTSR1, DISC1, AQP1, NRG1, AVP, OXT, PNOC, CRH, TRPV1, AKT1,
PDYN, ADM, KNG1, TRH, PROKR1, HTR7, ALB, IFNA2, HRH1, POMC, VIP, IL2, SLC9A1, PLCB1, IL1RN, CSF2, CSF3, TRPA1, HTR3B, BDKRB1, BDKRB2, IL6, MAPK1, CASP3, MAPK3,
IL1B, FOS, PTGS2, CAT, NOS2, BCL2, BAX, CCL2, CXCL8, IFNG, CYP3A4, RELA, MPO, VEGFA, SLC22A2, ABCB1, HMOX1, ICAM1, FAS, TGFB1, CASP9, SOD2, JUN, MAPK8, IL10,
CASP8, NFKB1, NFKBIA, TP53, AGT, CDKN1A, PARP1, EGR1, MMP9, NOS3, IL4, BDNF, DDIT3, CALCA, FASLG, IL1A, EGFR, SOD1, TH, STAT3, APP, CYP1A2, MAPK14, IGF1, KCNH2,
VCAM1, CYP1A1, BCL2L1, CREB1, CDKN1B, NGF, PTGS1, IL12B, SERPINE1, ABCC1, LEP, MMP1, DUSP1, PRL, INS, GSK3B, NR3C1, CTNNB1, MMP2, TIMP1, CYP2C9, LHB, MYC, CXCL1, CCL5,
CCND1, FN1, OPRM1, FGF2, REN, GSTP1, GFAP, COL1A1, CASP7, TNFSF10, PPARG, NOS1, FOSB, ABCB11, ALDH1A1, GADD45A, CCNB1, ABCC2, RB1, GPX1, NPY, MMP3, HSPA5, CYP2D6, CYCS,
MCL1, PLAT, MAPK9, CYP2E1, PRKCD, CXCL10, SPP1, RPS6KB1, GCLC, ABCC4, BIRC5, ATF3, ABCC3, APOE, HIF1A, CRP, CAV1, PPARA, CXCL2, VIM, PCNA, EDNRB, EGF, CYP2C19, EIF4EBP1,
STAR, S100A9, CLU, NQO1, NFE2L2, CCN2, CDK2, TNFRSF1A, PRKCA, CCL3, BAD, OPRD1, NR1I2, ATP2A2, SLC22A1, UGT1A1, NUPR1, SGK1, ABCG2, THBS1, F2, H2AX, XIAP, TGFA, TLR4,
FSHB, NPPB, PLA2G4A, XDH, S100A8, TFRC, CEBPB, HSPA1A, LPL, CYBA, SLC22A7, IL12A, SQSTM1, APOB, GJA1, HMGCS1, MAP2K1, CALR, BAK1, SLC2A1, BNIP3, ASNS, CASP6, CYP3A5, CFLAR,
LDLR, FASN, CD44, MMP13, HSPB1, PTK2, JUND, TRIB3, RAC1, AIFM1, HSP90AA1, FOSL2, CP, CASP1, HRAS, JUNB, PRKCB, GAPDH, TIMP2, F3, GSR, RHOA, CX3CL1, TXNRD1, GAD1,
PPP1R15A, STAT1, CYBB, TAGLN, EIF4E, ADRB2, TGFB2, BID, GSTM1, DRD1, BIRC3, MAP2K2, CDH1, SREBF1, PLAU, CD36, NCF1, APOA1, IL5, GDF15, PPARGC1A, ANXA1, GRIN2B, SLC2A3, KLF4,
BTG2, KDR, ATF4, ID2, CCNA2, CTSL, SELL, NRP1, PRKCE, SRC, HPGD, ADIPOQ, ODC1, NR4A1, FOSL1, MKI67, CAMK2A, PPARD, GPX3, CDK4, CHUK, MTOR, FOXO1, C3, HSD11B1,
BCL2L11, BIRC2, CD14, IL18, TOP2A, GCLM, ACHE, IGF1R, FOXO3, IKBKB, CXCR4, ACTA2, EGR2, CCND3, IGFBP5, NR0B2, E2F1, EPO, ATP1A1, PDGFA, CDK1, HSPA8, MAPT, MBP, SCD,
SLC1A2, SLC22A3, POR, ITGA2, SOCS3, SULT1A1, HMGCR, G6PD, SELE, PLA2G2A, TFPI, CAPN2, FABP4, UCP2, RRM2, ANGPTL4, IRS1, FDFT1, ADRA2A, PLCG1, DEPP1, KRT8, AKR1C3, MSMO1, TIMP3,
XBP1, IGFBP3, CTSB, SP1, SLC2A4, HSPA1B, CES2, RHOB, INHBA, CKB, PRLR, DUSP6, VDR, CDC42, CASP2, CYP19A1, ALPL, FABP1, ASS1, IL23A, CASP12, ARC, AREG, GH1, MDM2,
FGF1, CRYAB, SNCA, UCP1, TNFSF11, CEBPA, CYP2C8, CITED2, CCND2, CYP1B1, ITGB1, UGT2B17, HSD11B2, TNFRSF10B, CXCL12, SIRT1, LCN2, SLC22A5, NR1I3, COL3A1, MGMT, HSF1, EDNRA, PTEN, ME1,
CPT1A, UGT1A6, HTR3A, MAOA, GSTM2, CCNE1, GAST, PDGFRB, PDE4B, GAL, BECN1, DDIT4, CSRP3, SLC22A8, TXN, PCK1, RGS2, TNFAIP3, CTSD, ALOX5, CCN1, ABCB4, BMP4, RAF1, CHRNA4,
MMP7, RXRA, TNFRSF11B, FADD, AFP, IGFBP1, INSIG1, APEX1, UGT2B7, DKK1, SERPINA3, ESR1, FMO1, WIPI1, HBEGF, SLC6A3, ID1, TGFBR2, LIF, CREM, NCF2, GABRA1, PRKCZ, ITGAM, MAPKAPK2,
HSPD1, SLC1A1, PKM, PLD1, ABCA1, LSS, EPHX1, HGF, CHEK1, PPP3CA, MME, BBC3, PER1, KRT18, ADRB1, SPARC, HOMER1, GRIN2A, EIF2AK3, CREBBP, CXCL5, TGFB3, CDKN1C, CDK5, TYMS,
COL6A3, DNAJB1, RGS4, ACE, CYP2B6, CYP24A1, ITGB2, SRGN, CALM1, INHBE, SAT1, CEBPD, GSTA2, SMAD2, SERPINH1, RAMP2, FKBP5, EIF2A, CCR5, CD40, G0S2, DFFA, COL1A2, PLAUR, BAG3,
CDKN2C, BMP2, CDC6, EGR3, VCAN, GRIA1, MAOB, JAK1, GNAI2, CYP11A1, NGFR, HERPUD1, GSTM3, AQP4, ATP1B1, DNAJB9, PDK4, FYN, MYH7, RARA, IL13, GADD45G, TJP1, AHR, ATM,
AKT2, CD40LG, GSTT1, SERPINB2, VLDLR, IGFBP4, HSP90B1, JAK2, SLC29A1, MAP1LC3B, ANXA3, UNG, SELP, RELN, TANK, PRC1, GHR, CCNG1, TLR2, PPP1R1B, SLC7A11, IGFBP2, GATA4, MMP14, S100A4,
ACACB, ALAS1, NEFH, NTRK2, HSPH1, CFTR, GNAS, MMP10, ATF5, PKLR, GRN, SLC30A1, GABRA4, GUCY1B1, TXNIP, HMGB2, ADORA2A, ERBB2, RUNX2, MYL9, GLUL, ADIPOR2, PLIN2, PON1, NFATC4,
SLC22A6, GRIA2, STMN1, CD38, PDIA4, CHRNB2, LEPR, GAP43, SLC2A2, HTR2A, SLC3A2, CXCL9, PTGES, PECAM1, PLTP, ANGPT1, NFKBIB, NTF3, STC2, SCARB1, PRNP, G6PC1, MIF, GABRG2, ADAM17,
POU5F1, TAT, MTHFD2, NES, CHRM3, TNC, TGM2, LGALS3, ALOX5AP, PLG, CCL20, CDC25B, MT2A, TYMP, PIR, NUCLEOLIN, HMGB1, IER3, CKS2, LDHB, SOCS2, GATA3, COL18A1, FADS2, BMP7,
EIF5, TK1, FLT1, ELF3, IGF2, SRXN1, ENPP2, HNF4A, HMGCS2, SST, GLRX, FCGR2B, LDHA, BCAT1, SOCS1, BHLHE40, GCG, UBC, IFIT1, CD86, RAD51, CD151, CPT2, LMCD1, ATF2,
ACTB, MAP2K6, APAF1, DHFR, CALB1, NOX1, EPHX2, BRCA1, ADORA1, REL, ITPR1, ID3, ITGB3, LGALS1, GPAT3, SPON1, LPIN1, SLC22A9, FADS1, BNIP3L, NDRG1, MT1A, TPI1, ADRA1B, TNFAIP6,
SLCO2A1, TP53INP1, ACACA, EIF2S1, VGF, GADD45B, DHCR24, ASAH1, PIK3R1, RPS6, EPOR, PRKACA, PDLIM7, INSR, TMPO, SLC27A2, ACTA1, CAPN1, TEK, IDI1, UGT1A3, GCK, IL11, ABL1, CDC25A,
SARS1, CYP17A1, NREP, LBP, E2F8, AR, F2R, PDGFB, KRT17, ZFP36L1, FSCN1, AKR1C2, GDNF, PTK2B, ARG1, ISG15, SLC16A1, ADCYAP1, THBD, IL1R2, ALAS2, E2F3, HDAC1, OGT, BACH1,
GABRB3, MAPK10, PPP1R12A, MUC1, CA2, AP1S1, EEF1A1, ERBB4, ORM1, ACKR3, TSC22D3, NFKB2, CHEK2, HTR2C, ERN1, GUSB, S100B, VDAC1, GPX2, IL1R1, KCNMA1, PHLDA2, KCTD12, SDC4, PSAT1,
LTF, TF, PMAIP1, SCG2, HSD17B4, DES, DNAJB4, NR3C2, LIPC, NOX4, KLF6, LOX, INHA, CDKN2A, UBE2C, NAMPT, NME1, TACR1, WNT5A, LAMC2, MYH6, AURKA, SLC40A1, ACADM, MTR,
NOTCH1, NBN, HSPE1, GPX4, PHB1, ACSL1, ABCD3, ADRB3, PHLDA1, AKR1B1, AKR1C1, SDC1, HSPA9, SFTPC, CD55, ADRA1A, CSNK2A1, NT5E, FGFR1, BGLAP, LRRFIP1, NFE2L1, NFATC3, SERPINC1, DIABLO,
BMAL1, TFPI2, CASP4, STAT5A, FOLR1, RBL2, PLLP, ACOX1, MGST1, PRPS1, PGD, CCPG1, TPD52, CAMK4, SLC25A20, IL17A, SLC6A4, GSTA1, GPT, SIGMAR1, TGFBR1, BTG1, SOD3, ALAD, TNNI3,
IFITM1, GDF10, SMAD3, CDC20, IL2RA, PHGDH, GSTO1, PER2, HADH, F2RL1, THY1, PTGIS, MDK, ANXA2, SQLE, ALDOA, MARCKS, VWF, NEDD9, ARNT, IRF1, XRCC5, ARHGDIA, LGALS3BP, PRKAA1,
MT3, SLCO4C1, EPCAM, PTGDS, ARG2, B2M, UGT1A8, NR1H3, ANXA5, SLC7A5, MAP3K5, RARB, SLC47A1, CAMK2D, NR2F1, TOB1, STIP1, FGA, ABCC6, ATP5F1B, SHC1, CEACAM1, HPN, FDPS, MAP2,
S100A10, LMNB1, SLC19A1, PROCR, TMEM97, PIM1, CYP7A1, IL15, FHL2, IFIT3, CES1, TTR, KAT2B, CDH2, HSP90AB1, GOT1, WARS1, TNFRSF19, COL2A1, ALDH2, ALCAM, KLF5, SPHK1, ADAMTS1, DNMT1,
LAMB1, GLDC, ARL6IP5, WNT4, TSC22D1, CYB5A, KRAS, REV3L, GRB7, ZMYND8, MAFF, CD52, CCNB2, PPM1A, ELOVL3, THRSP, DNMT3B, AKAP12, CKM, PDPK1, ABCG1, BCHE, ITGA5, MCM7, RACGAP1,
GEM, PSAP, CDC25C, POSTN, SLC39A8, BACE1, COX5A, DCXR, AQP3, PRKACB, LAMC1, TRIB2, EZR, CYP4A11, CTH, OAT, TSHB, SLC25A4, COL4A1, PIGA, TPM1, HPCAL1, KIF23, CGA, PPP2CA,
SESN2, MYLK, TPD52L1, FBN1, HTR1B, ACAT2, ADA, GBP2, NUSAP1, NR2F2, MAP2K3, SERPINE2, SLC1A4, PRDX2, GDPD3, PPP1R2, ERRFI1, RPS6KA1, ANGPT2, ECH1, CSF1, RAD17, CCL7, ALDH3A2, NR5A2,
HMOX2, AQP9, CBR3, CHAC1, PROC, SCNN1A, TERT, CTSH, ADRA1D, CEBPG, ECHS1, ELK1, TUBB3, EFNA1, DCN, DPP4, COL6A2, RAP1A, PRKCG, CSF1R, GHRL, RELB, ANXA4, UGCG, CAV3,
TRAF5, AACS, HINT1, THRA, BUB1B, FABP5, PIK3CA, PFKFB3, TIPARP, NTS, GCNT2, MKNK2, MAP3K7, SPSB1, POU2F1, SLCO2B1, CHRNA3, VASP, LAMP2, RBBP4, EEF2, MGLL, TRIM22, CD83, PCK2,
FGF21, AOC1, SRM, EIF1, ACSL6, KIF20A, PTGER4, PGR, OLR1, DUT, SDC2, CDKN3, SFRP2, COL5A2, SHH, TUBA1A, HSD17B2, MT1X, PHIP, KLF9, FEN1, MUC5AC, F7, DUSP4, CCNE2,
CRABP2, GJB2, ERBB3, ENC1, TRIM2, KLK1, NR4A2, RGS16, RORA, MEF2C, SLC6A2, HELLS, SLC2A5, FUBP1, KCND2, GPNMB, GAS6, DLG4, EPAS1, PTCH1, SMOX, MALAT1, TAP1, SLC31A1, CLDN4,
KCNN2, BSG, FGFR2, SFTPB, S100P, PPM1B, ETFDH, GSTT2, IRS2, GSN, ELOVL6, ASIC1, TRPM8, EFNB3, STAT6, MAP2K4, SLC6A6, IL3, HBB, SFPQ, CYP2A6, ADCY5, ATP5F1D, PCOLCE, PPP1CB,
TNFRSF1B, PDK2, DST, ADORA3, RAMP1, GFRA1, GAS1, IL6ST, KLF10, CFD, CHAT, FGF7, NFAT5, DBH, HTR1D, TBX21, ASIC2, MMP12, ADCY7, RORC, TRPV6, SESN1, CD74, H1-2, ACTC1,
MXD1, RFC3, RRM2B, SLC27A1, IVNS1ABP, LAMA3, IFRD1, PTP4A1, MSH2, HMMR, NEFM, TCF4, PRDX1, LITAF, KEAP1, HDC, SLC1A3, TIMM17A, DHCR7, SMAD4, GLUD1, TCF7L2, SORT1, ALDH3A1, BRCA2,
HSPA4, DGAT2, RPL6, GPD2, FST, SREBF2, PLSCR1, ANKRD1, GAD2, TUBA4A, ARL4C, TRA2A, COLEC12, GARS1, TFAP2A, FBXO32, LGALS8, SFXN1, ST13, WEE1, CHRM1, ZFP36, PF4, MAP3K8, KLHL24,
RRAD, BCL6, MAP1B, TNFRSF21, GRB10, TRAF2, P4HA1, DSC2, PKD1, HSPB6, SIVA1, YWHAE, FANCC, MYOD1, GTPBP2, UCK2, FAM107A, MAPK7, UGT1A9, EMP1, MAP3K1, SLC11A2, PDXK, ORM2, MT1G,
TLR3, PYGL, CYP3A7, ECI1, ATP2B1, TNFRSF10A, RXRG, CYP26A1, PLK1, TSPO, HSPA6, GLIPR1, GSK3A, OGA, ALOX12, MEP1B, NEXN, MYOF, PCSK9, PRKAA2, FBLN1, NINJ1, IRAK1, ACLY, ITGAV,
VNN1, ETS2, PDIA6, CD9, CCK, PDIA3, SMPD1, CDCA7, CDA, NEFL, SLC18A2, PAWR, XPC, TFDP1, ABCC5, RASSF1, DNAJC3, SLC1A5, TDG, ARHGEF3, ADCK2, FNDC4, GRIK5, SKP2, PLPP3,
SLC20A1, DDB2, AGR2, PIK3R3, HIGD1A, DBN1, CAD, ZEB1, CYP27B1, MX1, MAL, FGB, CD80, UGT1A10, SULT2A1, FKBP1B, ABLIM1, SYN2, FZD5, OAS1, APOC3, BRAF, FAAH, STS, MRAS,
SCT, KRT7, LSP1, NR1D1, ALPP, LZTFL1, SELENOP, NRIP1, ATP5F1A, WT1, SPRR1B, AIF1L, EBP, TGM1, ACADL, TNFSF9, ADRA2C, CLDN1, SHMT1, EIF4G1, PGRMC1, PALLD, DRD3, ATRX, KPNA2,
PRDX3, FGFR3, JAG1, AGTR1, FTH1, MGP, OCLN, PTPN11, MVP, MAPK4, GRIK2, PSMD12, ISYNA1, BDH1, PXN, LOXL1, DIO3, FOXQ1, EHMT2, SERPINI1, RRAS, CD274, MAD2L1, SFN, MVD,
BUB1, RND1, NAP1L1, SLC22A4, NOL3, HPCA, ULK2, PDK1, PDCD4, UCHL1, PHYH, HOXA1, BAMBI, NOCT, SPON2, GOT2, MIR150, EFHD1, H4C3, UBE2B, BCL3, IFNGR1, LMNA, DPYD, CTSS,
SOX4, MYB, TDO2, OXTR, SSTR2, RAB31, FABP3, MCM5, MYBL2, HSPB8, GPAM, PLCD4, SH3YL1, ITGAL, RGCC, GBP1, PIK3C2A, UROD, E2F5, A2M, ACO2, DNAJA1, OLFML3, GRM1, ZBTB16,
GABRB2, ATP7A, LYN, FGF9, RASD1, LIFR, NIFK, DDR1, ARF1, RANBP1, CFB, SMAD7, TFAM, KRT1, PPL, BAIAP2L1, CD81, PLA2G1B, FGD4, CUX2, CYP7B1, DDC, RAD50, SERPINA6, ASL,
RHOU, OPRL1, COL7A1, FCGR2A, DBP, AGTR2, LAMB3, MTUS1, CXCL11, XRCC1, IFNB1, SELENBP1, MAPKAPK3, MAP3K12, ARHGEF2, CDC14B, TJP3, SLC22A11, GNAI3, FHL1, IL15RA, CCL4, PPP1R15B, DSP, RPA2,
SLC16A6, PTPRK, PLK2, CISH, SERPINB1, PTHLH, CHRNA7, IFI6, TPM3, PSD3, CBS, SYNE1, MAP4K4, CMBL, CDK7, CXCR2, VCL, NDRG2, NR1H4, PLEKHG1, HSPB3, TOMM70, IL12RB2, ROCK1, ITGB5,
KYNU, POLA1, GATA2, HES1, PLP1, MBNL1, ATG7, SYP, DCT, CANX, SLC5A3, NEDD4, TGIF1, HAO2, BCL2A1, IL33R, HAVCR1, GABRB1, SULF2, UBE2I, RPS6KA3, APOA4, NUCB2, HNF1A, ACO1,
IL6R, IRF7, GSTA3, KLK6, PPP5C, PATJ, AGTRAP, MYCBP, GPC1, STAT5B, RFC5, PGM1, HRK, ETV5, TRPV4, DLAT, GINS1, ENO1, HNRNPAB, COX6A1, EDN2, TMEM158, NUDT4, XAF1, MAG,
PAK2, RAB30, CAMK2B, RARG, PTGER2, FMO5, GATA6, MOK, OSBPL10, GTPBP1, NRAP, E2F4, PDGFRA, HLA-F, CHI3L1, EMP3, GRB14, KCNJ8, RBPMS, RBP1, P4HB, GJB1, AGER, CGB3, DHRS3,
KITLG, LCK, GRIN2C, SERPINF1, INSIG2, C1QA, SLC17A7, AQP5, CHGA, MERTK, MAP1LC3A, SLC12A3, GIPC1, MCM4, PMP22, SLC10A1, CTSK, RETN, ENDOG, COL12A1, DBI, RXRB, RAC2, KPNB1, PON2,
CELF2, RYR1, ACP5, LTA, STAT2, GAMT, HTATIP2, SLC8A1, HTRA1, HLA-G, DNAJC15, PSPC1, MCM6, RBM17, SERTAD4, KCNA5, SLC7A8, TIMM10B, F10, SLC12A2, MSH6, THNSL2, TYK2, WNT5B, RASGRF1,
DNAJC9, MLLT3, PANK1, CHRM4, CHRNB4, SORL1, ID4, BGN, CYP51A1, TKT, CST3, CCL11, COX6A2, LTBR, PTGFR, PKP2, DTYMK, PPP2R2A, COL11A1, BMP6, CXCL14, S1PR1, HDAC2, GABRA2, LY6E,
CBR1, PSEN1, SLC17A6, NMI, PLCD1, MRAP, CCAR1, BCL6B, MFN2, SEC63, PRMT7, HLA-DRA, IL27RA, IL24, TXN2, COL6A1, HSPA1L, AK4, ERP29, PTTG1, P2RX4, NOG, KCNK1, DMAC2L, TCF3,
CACNA1A, LMO7, GFRA2, RHOQ, NPR1, CDH5, SRD5A1, MB, USP18, ZFP36L2, CNR2, LRP1, RTN4, RNASE4, GUCY1A1, SMTN, COL15A1, ELK3, TENT5C, DNAJB6, CALD1, RYR2, ASPH, PSMC2, CSRP2,
IFIT2, XRCC6, INMT, PFN2, PHF1, SLC13A2, GAB1, GNG4, MMD, ELMO1, PPP3R1, EIF4B, CCNG2, ENO3, SC5D, IKBKG, NFIB, RAN, MET, CYP27A1, XRCC3, GLO1, IGFBP7, TNFAIP2, SOX17,
RPS19, PA2G4, OPA1, CDK2AP2, PELO, GNAT1, NDUFS8, ARHGAP5, SH3BP5, MDH1, CYB5R3, BIK, FANCG, EMP2, GART, HSD17B11, HDAC3, RAPGEF4, LAMP3, MFAP4, CDKN2D, PPBP, FNBP1, UGDH, HCLS1,
BIRC6, FPR1, APOC1, PLK4, NTRK1, MAN2B2, FLNB, PLCXD1, ACP6, ANPEP, UPP1, LEF1, CXCR1, IFI44, HDAC5, PCTP, BIN1, AK3, CRK, TGFBR3, CD4, SYK, GLI1, TUBA1C, RPA3,
NUP88, MPZ, DPP3, CYP8B1, ACAA2, CD68, ATF6, ALDOC, HSD3B2, HSPA4L, FOXP1, EZH2, ACAT1, ACSL5, ATP7B, NR4A3, HSPA2, THRB, AKR7A3, NCOA1, ACSS2, PLD2, MXI1, MEF2A, ZEB2,
CLDN7, PSMC3IP, ST3GAL1, ST3GAL5, DLGAP4, DCAF8, ARPC4, WWC1, ARPP21, HEXIM1, RNF144B, MAFB, YWHAZ, GABBR1, FAT1, NR5A1, TRADD, EEF1G, P2RX7, NOLC1, SPAG5, HEXA, FBXO9, TENT5A, TRIM63,
BHMT, CYP4B1, PTX3, PRKAR2B, PCSK6, CRIP2, DBF4, UQCRC1, CARS1, NFIC, SMAD1, CLK1, MT1E, SNAI2, ACTG2, PGF, ADORA2B, HPRT1, CD34, MLLT11, BMI1, ADRA2B, EPRS1, CLPX, AGPAT4,
EIF1AX, ACIN1, SLC30A3, JADE1, PLA2G7, RND3, ZWINT, PROM1, RPSA, NFIL3, NCOA3, BAG1, GRM5, STC1, FOXA2, SERPING1, PDX1, NPY1R, PLA1A, OTC, QSOX1, ANK3, H2BC21, RPS6KA5, ARHGDIB,
NFKBIZ, PROS1, SPTBN1, GLS, IDH1, DNMT3A, MCM3, AKR1B10, CDK6, RPAIN, ISLR, IFI16, HPS1, EAF2, SLK, CSTA, AVPI1, ACAN, GALM, TRAF3, KRT23, SMOC2, COX7B, PTPRE, ST3GAL6,
MCM2, CYP26B1, RSAD2, CPE, CIDEA, HMGA2, TIGD2, DESI1, STOM, MMP8, SLC39A10, KCNJ2, BCAR3, CCNL1, ATP5MC1, ALG2, KLF2, CYP2C18, DMD, BMP2K, TK2, WAS, AOX1, PRKAG2, PPM1G,
ACADVL, MYCN, FKBP4, GGT1, GSS, CADPS2, CBX3, SLC6A12, FLOT1, YARS1, ACP3, MEX3B, NGEF, FSTL1, RRAS2, PCDH7, CACNA1C, NIBAN1, KCMF1, HSD17B7, KLHL23, G6PC3, ITGB1BP1, CA3, FMN2,
ADH1A, DUSP10, SRPX2, DNMBP, TEX261, CYP4F3, CCNF, UGT1A7, ART3, RFC1, LIMK2, RGL1, TBL1X, TIFA, SOCS5, NEBL, SEM1, RET, BOK, RGS3, SLC23A2, RAD51C, LXN, DPYSL2, SLC25A10
